NUP153
Homo sapiens, Enrichr library BioPlex 2017

Set type: proteins that physically interact with the named protein or belong to its complex
Resource: http://bioplex.hms.harvard.edu/

Genes (10):
- G3BP2 (G3BP stress granule assembly factor 2)
- KPNA2 (karyopherin subunit alpha 2)
- NUP50 (nucleoporin 50)
- NUSAP1 (nucleolar and spindle associated protein 1)
- NXF2 (nuclear RNA export factor 2)
- PPP1CA (protein phosphatase 1 catalytic subunit alpha)
- PPP1CC (protein phosphatase 1 catalytic subunit gamma)
- RAN (RAN, member RAS oncogene family)
- SREK1IP1 (SREK1 interacting protein 1)
- TSR1 (TSR1 ribosome maturation factor)
